Organism: Homo sapiens
Source: DGIdb

Targets (5):
- ALPG (alkaline phosphatase, germ cell): TEND, TdgClinicalTrial
- GSR (glutathione-disulfide reductase): NCI
- MYC (MYC proto-oncogene, bHLH transcription factor): NCI
- SMAD2 (SMAD family member 2): NCI
- TGFB1 (transforming growth factor beta 1): NCI

Compound: AMIFOSTINE ANHYDROUS
